# Coffin-Siris syndrome 8

Organism: Homo sapiens
Source: Rat Genome Database disease ontology annotations
Evidence codes: IAGP association of genotype and phenotype

A Coffin-Siris syndrome characterized by variable degrees of impaired intellectual development including speech impairment, hypotonia, feeding difficulties, and behavioral abnormalities and variable occurence of other dysmophic features that has material basis in heterozygous mutation in the SMARCC2 gene on chromosome 12q13.

Genes annotated directly (1):
- SMARCC2 (SWI/SNF related BAF chromatin remodeling complex subunit C2): IAGP from ClinVar; IAGP from OMIM; IAGP from ClinVar PMID:25590979; 1 more

Identifier: DOID:0112367
Synonyms: CSS8; SMARCC2-RELATED BAFOPATHY; SMARCC2-RELATED CONDITION
Parent terms: is a Coffin-Siris syndrome
